Mannan-binding lectin serine protease-2 (MASP2)
Therapeutic Target Database, clinical trial target

Gene: MASP2
Synonyms: Mannosebinding proteinassociated serine protease 2; Mannanbinding lectin serine protease 2 B chain; Mannanbinding lectin serine protease 2; MBLassociated serine protease 2; MASP2
Class: Peptidase
EC number: EC 3.4.21.104
Function: Serum protease that plays an important role in the activation of the complement system via mannose-binding lectin. After activation by auto-catalytic cleavage it cleaves C2 and C4, leading to their activation and to the formation of C3 convertase. {ECO:0000269|PubMed:10946292}.

Drugs by highest clinical status
Phase 3: OMS721 (inhibitor); Narsoplimab
